Signature: StemCell_Sun05_31genes
Species: Homo sapiens
Database: GeneSigDB
Description: Table 2. List of genes up-regulated in fibroblast-like (STAV-FCS) mesothelioma cells and down-regulated in the cells with an epithelioid (STAV-AB) phenotype
Tissue: Stem Cell
Study organism: Human
Platform: affy_HC_G110
Source paper: PMID 16007577, Table21

Genes (29):
CDH13 ITPR3 SHLD2 CDH2 MXI1 NPC1 ITGB5 MUC1 CYP1B1 MDK REEP5 PKN1 IGFBP6 IGFBP7 TCEA2 HTRA1 BIN1 IGFBP3 CTSD RRAS PTPRK PDGFRB LTBP1 MT3 EPS8
THBS2 TIMP3 YES1 PTPRM
